Organism: Rattus norvegicus
Source: miEAA, GO Annotations indirect mature

microRNAs (5):
rno-miR-130b-3p rno-miR-139-5p rno-miR-133a-5p rno-miR-141-3p rno-miR-206-3p

microRNA set: regulation of microtubule cytoskeleton organization (GO:0070507)
